# Micropapillary carcinoma

Organism: Homo sapiens
Source: Enrichr library DisGeNET
Set type: genes associated with a disease
Resource: https://www.disgenet.org

Genes (12):
ALDH1A1, CXCR4, BRAF, FGFR1, CDK12, ETFA, CXCL12, ERBB2, KRT7, MUC1, MYC, TP53
